Fibrinogen a/b/g C
Homo sapiens, Enrichr library Pfam InterPro Domains

Set type: genes whose proteins contain a domain or belong to a family
Resource: ftp://ftp.ebi.ac.uk/pub/databases/interpro/

Genes (27):
- FGL2 (fibrinogen like 2)
- ANGPT1 (angiopoietin 1)
- ANGPTL3 (angiopoietin like 3)
- ITLN2 (intelectin 2)
- MFAP4 (microfibril associated protein 4)
- FCN3 (ficolin 3)
- TNR (tenascin R)
- ANGPT2 (angiopoietin 2)
- ANGPTL4 (angiopoietin like 4)
- TNXB (tenascin XB)
- FIBCD1 (fibrinogen C domain containing 1)
- ANGPTL1 (angiopoietin like 1)
- FCN1 (ficolin 1)
- ANGPTL2 (angiopoietin like 2)
- TNN (tenascin N)
- ANGPTL7 (angiopoietin like 7)
- ANGPTL5 (angiopoietin like 5)
- ANGPT4 (angiopoietin 4)
- FGA (fibrinogen alpha chain)
- ANGPTL6 (angiopoietin like 6)
- FCN2 (ficolin 2)
- IPR002181
- FGL1 (fibrinogen like 1)
- ITLN1 (intelectin 1)
- FGB (fibrinogen beta chain)
- FGG (fibrinogen gamma chain)
- CNTNAP1 (contactin associated protein 1)
